Set: integrator complex
Species: Homo sapiens
Database: Harmonizome dataset COMPARTMENTS Curated Protein Localization Evidence Scores
Description: A protein complex that stably associates with the C-terminus of RNA polymerase II and mediates 3'-end processing of small nuclear RNAs generated by RNA polymerase II. (Gene Ontology, GO_0032039)
Set type: cellular component
Association: protein-cellular component associations by integrating evidence from manual literature curation
Measurement: association by literature curation

Genes (13):
INTS11 INTS8 INTS9 INTS4 INTS5 INTS6 INTS7 INTS1 INTS2 INTS3 INTS10 INTS12 SEM1
